metalloaminopeptidase activity
Candida albicans SC5314, Gene Ontology annotations

Catalysis of the hydrolysis of a single N-terminal amino acid residue from a polypeptide chain by a mechanism in which water acts as a nucleophile, one or two metal ions hold the water molecule in place, and charged amino acid side chains are ligands for the metal ions.

Identifier: GO:0070006
Parent terms: is a aminopeptidase activity; is a metalloexopeptidase activity
Aspect: molecular function
Evidence codes: IBA biological aspect of ancestor; IDA direct assay; IEA electronic annotation; ISS sequence or structural similarity

Genes annotated directly (9):
- APE2 (metallo-aminopeptidase): enables, IDA PMID:18637841; IBA
- CAALFM_C110820CA (aspartyl aminopeptidase): enables, IEA; IBA
- CAALFM_C114450CA (putative Xaa-Pro dipeptidase): enables, IEA
- CAALFM_C200360CA (aminopeptidase P): enables, IEA
- CAALFM_C303560WA (aminopeptidase): enables, IEA
- CAALFM_C406850CA (methionine aminopeptidase): enables, IBA
- CAALFM_C604180WA (uncharacterized protein): enables, IBA
- LAP4 (Lap4p): enables, ISS PMID:17185534; IBA
- LAP41 (metalloaminopeptidase): enables, ISS PMID:17185534; IBA
